Organism: Homo sapiens
Source: MSigDB 2026.2.Hs, Human Phenotype Ontology

Members (473):
ABCB11, ABCB4, ABCD1, ACADM, ACAT1, ACSF3, ACSL5, ACTG2, ACVRL1, ADA, ADAM17, ADNP, AGA, AGR2, AIRE, AK2, AKR1D1, ALAD, ALDH4A1, ALDOB, ALG1, ALG2, ALG3, ALG8, ALG9,
ALK, AMACR, AMN, ANAPC1, ANO1, ANTXR2, AP1S1, APC, APOA1, ARPC1B, ARPC5, ARX, ASAH1, ASL, ASXL1, ATM, ATP1A2, ATP1A3, ATP5F1A, ATP6AP1, ATP6V0A1, ATP7A, ATP8B1, ATRX, AVP,
B2M, B4GALT1, BACH2, BLNK, BMPR1A, BRCA1, BRCA2, BTD, BTK, C4A, C5, CACNA1A, CAD, CARD11, CARD8, CARMIL2, CASP8, CAV1, CBL, CCDC47, CCR1, CD109, CD19, CD247, CD3D,
CD3E, CD3G, CD4, CD40LG, CD55, CD79A, CD79B, CDKN1B, CDKN2A, CDKN2B, CFH, CFHR1, CFHR3, CFTR, CHASERR, CHD7, CHD8, CIITA, CLCNKB, CLMP, CLPB, COG4, COG6, COG7, COX15,
CPOX, CPT1A, CPT2, CR2, CTLA4, CYP27A1, CYP7B1, DBH, DCLRE1C, DDC, DEF6, DES, DGAT1, DMPK, DNAJC6, DNASE1L3, DNASE2, DNM1L, DNMT3B, DOCK11, DOCK2, DOLK, DOT1L, DPM1, ECE1,
EDN3, EDNRB, EFL1, EGFR, ELANE, ELF4, ELP1, ENG, EPCAM, ERAP1, ERBB2, ERBB3, ERCC2, ERCC4, ERCC6, ERCC8, ETFA, ETFB, ETFDH, ETHE1, F5, F8, F9, FAH, FAS,
FBP1, FCGR2A, FCHO1, FEM1B, FLT3LG, FOCAD, FOXN1, FOXP3, G6PC1, GALT, GATA6, GDNF, GFI1, GINS1, GINS3, GLA, GNS, GP1BA, GP1BB, GREM1, GRWD1, GUCY2C, HACE1, HADH, HBB,
HEATR3, HEXB, HGSNAT, HLA-B, HLA-DQA1, HLA-DQB1, HMBS, HMGCL, HMGCS2, HNF4A, HPGD, HPS1, HS3ST6, HSD3B7, HTRA2, HYOU1, ICOS, IDS, IDUA, IFIH1, IFNG, IFNGR1, IGHM, IGKC, IGLL1,
IKBKB, IKBKG, IKZF1, IKZF2, IL10, IL10RA, IL12A, IL12A-AS1, IL21, IL21R, IL23R, IL2RA, IL2RB, IL2RG, IL37, IL6, IL6ST, IL7R, IPO8, IRAK1, IRF1, IRF2BP2, IRF4, ITCH, ITGA2,
ITGA2B, ITGA6, ITGB2, ITGB3, ITGB4, ITPR3, JAK3, KARS1, KCNJ1, KCNK3, KDM6B, KIF1B, KIF23, KIT, KLRC4, KMT5B, KNSTRN, KRAS, LCK, LCT, LIG3, LIN28B, LIPA, LMO1, LRBA,
LRRC8A, LRRK2, LYN, MADD, MAN2B2, MAOA, MAP3K14, MC2R, MCM10, MCM6, MEFV, MEN1, MGME1, MLYCD, MMUT, MPI, MPV17, MRAP, MT-CO1, MT-CO2, MT-CO3, MT-ND1, MT-ND4, MT-ND5, MT-ND6,
MT-TF, MT-TH, MT-TL1, MT-TL2, MT-TQ, MT-TS1, MT-TS2, MT-TW, MTR, MTTP, MVK, MYCN, MYD88, MYO1A, MYO5B, NAA10, NAGLU, NAGS, NAXD, NBN, NCF4, NDC1, NEUROG3, NFKBIA, NGF,
NHEJ1, NLRC4, NNT, NOD2, NR0B1, NR3C2, NRTN, NUDCD3, OAS2, OPLAH, ORAI1, OTULIN, PALB2, PALLD, PARK7, PCSK1, PERCC1, PGM1, PHKA2, PHKB, PHKG2, PHOX2B, PI4KA, PIGT, PIK3CD,
PIK3CG, PIK3R1, PINK1, PKP1, PLEC, PLVAP, PMM2, PODXL, POLA1, POLG, PPP2R5C, PPP2R5D, PRKN, PSMB10, PSTPIP1, PTCRA, PTEN, RABL3, RACGAP1, RAG1, RAG2, RBCK1, RECQL4, REL, RET,
RFX5, RFX6, RFXANK, RFXAP, RHOBTB2, RIPK1, RMRP, RNF113A, RNF168, RNF31, RNU6ATAC, RRM2B, RUNX1, RYR3, SAA1, SAMD9, SAR1B, SAT1, SCN11A, SCN2A, SCN9A, SCNN1A, SDHA, SDHB, SDHC,
SDHD, SEMA3C, SEMA3D, SERPING1, SGSH, SGSM3, SHARPIN, SI, SKIC2, SKIC3, SLC10A2, SLC12A1, SLC12A3, SLC19A1, SLC19A2, SLC1A3, SLC22A5, SLC25A13, SLC26A3, SLC2A1, SLC35C1, SLC37A4, SLC39A4, SLC46A1, SLC51A,
SLC51B, SLC5A1, SLC7A7, SLC9A3, SLCO2A1, SMAD4, SMARCD2, SMO, SMPD1, SNCA, SON, SP110, SPI1, SPINK5, SPINT2, SPOUT1, SPP1, SREBF1, SRP19, SRSF2, STAR, STAT1, STAT3, STAT4, STAT5B,
STK11, STX3, SUGCT, SYK, SYNJ1, TAOK1, TCF3, TCIRG1, TCN2, TERT, TET2, TFRC, TGFB1, TKFC, TLK2, TLR4, TMPRSS15, TNFRSF13B, TNFRSF13C, TNFRSF1A, TOM1, TP53, TRAC, TRAF3, TREH,
TSHR, TTC7A, TTR, TXNRD2, TYMP, UBAC2, UBE3C, UCHL1, UNC45A, UQCRH, USP7, VIPAS39, VPS13C, VPS33B, VPS45, WAS, WDR1, WDR83OS, WNT2B, ZAP70, ZBTB24, ZFYVE19, ZNFX1

Set: HP_DIARRHEA
Diarrhea. Abnormally increased frequency (usually defined as three or more) loose or watery bowel movements a day. [https://orcid.org/0000-0002-0736-9199]
Exact source: HP:0002014
